microRNA set: Highly expressed in Fibroblast dermal neonatal
Species: Homo sapiens
Database: miEAA, Cellular miRNAome Highly expressed mature

microRNAs (8):
hsa-miR-199a-3p, hsa-let-7i-5p, hsa-miR-27a-3p, hsa-let-7f-5p, hsa-let-7a-5p, hsa-miR-100-5p, hsa-miR-21-5p, hsa-miR-143-3p
